GO term: intermembrane lipid transfer
Species: Schizosaccharomyces pombe
Database: Gene Ontology annotations
Description: The transport of lipids between membranes in which a lipid molecule is transported through an aqueous phase from the outer leaflet of a donor membrane to the outer leaflet of an acceptor membrane. This process does not require metabolic energy and can be either spontaneous or mediated by lipid transfer proteins (LTPs).
Identifier: GO:0120009
Parent terms: is a lipid transport; is a membrane organization
Child terms with annotated genes: intermembrane phospholipid transfer (17); intermembrane sterol transfer (8)
Aspect: biological process
Evidence codes: IBA biological aspect of ancestor; IEA electronic annotation; ISS sequence or structural similarity

Genes annotated directly (2):
- vps1301 (lipid transfer protein): involved in, ISS; IBA
- vps1302 (lipid transfer protein): involved in, ISS; IBA

Genes annotated directly: involved in, IEA (8):
pdr16, svf2, csr102, csr101, tcb1, tcb3, pob1, svf1

Further genes annotated to more specific terms (20):
atg2, csr103, emr1, ltc1, ltc2, mdm10, mdm12, mdm34, mdm35, mmm1, osh2, osh3, osh41, osh42, osh6, oss1, rga10, spo20, ups1, ups2
